# Alveolar cells, Lung

Organism: Mus musculus
Source: singleCellBase
Tissue: Lung

Markers, PMID 31321669 (3):
Sftpb Sftpc Sftpd

Markers, PMID 31321669 (3):
- Ager (advanced glycosylation end product-specific receptor)
- Hopx (HOP homeobox)
- Pdpn (podoplanin)

Markers, PMID 32461220 (2):
Rtkn2, Lamp3

Markers, PMID 32473656 (8):
Cyp2f2, Itih4, Lamp3, Scd1, Scgb1a1, Slc34a2, Sftpb, Sftpc

Markers, PMID 32707077 (2):
Sftpc, Lyz2

Markers, PMID 32707077 (2):
- Hopx (HOP homeobox)
- Pdpn (podoplanin)

Subtypes: AT2/club; AT2(alveolar type 2); AT1(normal alveolar type 1)
Papers: Single-cell RNA sequencing profiling of the effects of aging on alveolar stem cells | Quantitative single-cell interactomes in normal and virus-infected Mouse lungs | MYC Drives Temporal Evolution of Small Cell Lung Cancer Subtypes by Reprogramming Neuroendocrine Fate | Emergence of a High-Plasticity Cell State during Lung Cancer Evolution
